Disease: postaxial acrofacial dysostosis
Species: Homo sapiens
Database: Rat Genome Database disease ontology annotations
Description: A syndrome characterized by severe micrognathia, cleft lip and/or palate, hypoplasia or aplasia of the postaxial elements of the limbs, coloboma of the eyelids, cup-shaped ears, and supernumerary nipples that has material basis in homozygous or compound heterozygous mutation in DHODH on 16q22.2.
Identifier: DOID:0111259
Synonyms: acrofacial dysostosis, Genee-Wiedmann type; DHODH-RELATED CONDITION; Genee-Wiedemann acrofacial dysostosis; Genee-Wiedemann syndrome; mandibulfacial dysostosis with postaxial limb anomalies; Miller syndrome
Parent terms: is a autosomal recessive disease; is a syndrome; is a Micrognathism; is a Congenital Limb Deformities; is a Multiple Abnormalities; is a Mandibulofacial Dysostosis
Evidence codes: EXP inferred from experiment; IAGP association of genotype and phenotype

Genes annotated directly (1):
- DHODH (dihydroorotate dehydrogenase (quinone)): EXP from CTD; IAGP from ClinVar; IAGP from OMIM; 4 more
